# Hermansky-Pudlak syndrome 8

Organism: Homo sapiens
Source: Alliance of Genome Resources disease annotations
Evidence codes: IAGP association of genotype and phenotype; IEA electronic annotation

A Hermansky-Pudlak syndrome that has material basis in homozygous mutation in the BLOC1S3 gene on chromosome 19q13.

Associated genes (1):
- BLOC1S3 (biogenesis of lysosomal organelles complex 1 subunit 3): implicated via orthology, IEA based on Bloc1s3 (Mmu) | implicated, IAGP

Identifier: DOID:0060546
Synonyms: BLOC1S3-related condition; HPS8
Parent terms: is a Hermansky-Pudlak syndrome
